Organism: Mus musculus
Source: CellMarker 2.0
Tissue: Subcutaneous adipose tissue
Condition: normal

Marker genes (1):
- Dpp4 (dipeptidylpeptidase 4): experiment (PMID 33707431)

Cell type: Fibro-inflammatory stromal cell, Subcutaneous adipose tissue
Papers: Asc-1 regulates white versus beige adipocyte fate in a subcutaneous stromal cell population. Nature communications 2021 (PMID 33707431)
